Experimental Allergic Asthma
Rattus norvegicus, Rat Genome Database disease ontology annotations

Allergic asthma that is induced in experimental animals.

Identifier: DOID:9002283
Parent terms: is a Animal Disease Models; is a allergic asthma
Evidence codes: IEP expression pattern; IMP mutant phenotype; ISO sequence orthology

Genes annotated directly (20):
- Acsl3 (acyl-CoA synthetase long-chain family member 3): ISO PMID:23526225
- Bcl2 (BCL2, apoptosis regulator): treatment, IEP PMID:29713367
- Cd86 (CD86 molecule): treatment, ISO PMID:25344652
- Fas (Fas cell surface death receptor): treatment, IEP PMID:29713367
- Faslg (Fas ligand): treatment, IEP PMID:29713367
- Il13 (interleukin 13): ISO PMID:28102732 | treatment, ISO PMID:35337920
- Il1rl1 (interleukin 1 receptor-like 1): ISO PMID:12372135
- Il23a (interleukin 23 subunit alpha): ISO PMID:19935773; ISO PMID:26344076
- Lpcat1 (lysophosphatidylcholine acyltransferase 1): treatment, ISO PMID:26708397
- Ngf (nerve growth factor): ISO PMID:28102732
- Nos1 (nitric oxide synthase 1): ISO PMID:19286931
- Nos2 (nitric oxide synthase 2): ISO PMID:19286931
- Nos3 (nitric oxide synthase 3): ISO PMID:19286931
- Ptger2 (prostaglandin E receptor 2): treatment, ISO PMID:18981149
- Tac1 (tachykinin, precursor 1): ISO PMID:28102732
- Trpa1 (transient receptor potential cation channel, subfamily A, member 1): ISO PMID:28102732; ISO PMID:30716586; ISO PMID:37634475; 1 more | severity, IMP PMID:31969645 | treatment, IMP PMID:21841185; IMP PMID:33620419; ISO PMID:19458046; 3 more
- Trpa1<em1Gne>: severity, IMP PMID:31969645
- Trpv1 (transient receptor potential cation channel, subfamily V, member 1): ISO PMID:28102732; ISO PMID:30716586; ISO PMID:38759746 | treatment, IMP PMID:27255083; ISO PMID:30836174
- Trpv2 (transient receptor potential cation channel, subfamily V, member 2): ISO PMID:30716586
- Trpv4 (transient receptor potential cation channel, subfamily V, member 4): ISO PMID:38759746 | treatment, ISO PMID:30517707
